GO term: regulation of DNA damage checkpoint
Species: Candida albicans SC5314
Database: Gene Ontology annotations
Description: Any process that modulates the frequency, rate or extent of a DNA damage checkpoint.
Identifier: GO:2000001
Parent terms: is a regulation of cellular response to stress; is a regulation of cell cycle checkpoint
Regulates: regulates DNA damage checkpoint signaling
Child terms with annotated genes: negative regulation of DNA damage checkpoint (1)
Aspect: biological process
Evidence codes: IBA biological aspect of ancestor

Genes annotated directly (1):
- CAALFM_C701270CA (uncharacterized protein): involved in, IBA

Further genes annotated to more specific terms (1):
- PSY4
